Cerebellar Neoplasms
Homo sapiens, DisGeNET, all sources

UMLS: C0007762
Class: Neoplastic Process

Score below 0.1, mostly text-mined (12):
- PTEN (phosphatase and tensin homolog)
- BRAF (B-Raf proto-oncogene, serine/threonine kinase)
- GLI1 (GLI family zinc finger 1)
- SMAD3 (SMAD family member 3)
- MYCN (MYCN proto-oncogene, bHLH transcription factor)
- NFKBIA (NFKB inhibitor alpha)
- REST (RE1 silencing transcription factor)
- BTG2 (BTG anti-proliferation factor 2)
- SOX8 (SRY-box transcription factor 8)
- CHPT1 (choline phosphotransferase 1)
- DHDDS (dehydrodolichyl diphosphate synthase subunit)
- MXD3 (MAX dimerization protein 3)
